Organism: Homo sapiens
Source: miEAA, miRTarBase mature

microRNAs (46):
- hsa-let-7e-5p
- hsa-miR-101-3p
- hsa-miR-10a-3p
- hsa-miR-10a-5p
- hsa-miR-15a-5p
- hsa-miR-15b-5p
- hsa-miR-16-5p
- hsa-miR-183-5p
- hsa-miR-193b-3p
- hsa-miR-195-5p
- hsa-miR-2682-5p
- hsa-miR-3115
- hsa-miR-3136-3p
- hsa-miR-320a-3p
- hsa-miR-34b-5p
- hsa-miR-3714
- hsa-miR-3974
- hsa-miR-421
- hsa-miR-4271
- hsa-miR-4433a-3p
- hsa-miR-449c-5p
- hsa-miR-4514
- hsa-miR-4692
- hsa-miR-4695-5p
- hsa-miR-4709-5p
- hsa-miR-4722-5p
- hsa-miR-4762-5p
- hsa-miR-4768-3p
- hsa-miR-493-3p
- hsa-miR-497-5p
- hsa-miR-5008-5p
- hsa-miR-505-3p
- hsa-miR-548an
- hsa-miR-548au-3p
- hsa-miR-554
- hsa-miR-605-3p
- hsa-miR-624-5p
- hsa-miR-6808-5p
- hsa-miR-6871-5p
- hsa-miR-6884-5p
- hsa-miR-6893-5p
- hsa-miR-7155-3p
- hsa-miR-765
- hsa-miR-766-5p
- hsa-miR-92a-3p
- hsa-miR-940

microRNA set: BTRC
